microRNA set: AP-type membrane coat adaptor complex (GO:0030119)
Species: Homo sapiens
Database: miEAA, GO Annotations indirect mature

microRNAs (124):
hsa-let-7c-3p, hsa-miR-10a-5p, hsa-miR-1180-5p, hsa-miR-1197, hsa-miR-122-5p, hsa-miR-1225-3p, hsa-miR-1233-3p, hsa-miR-1250-3p, hsa-miR-128-1-5p, hsa-miR-128-2-5p, hsa-miR-134-5p, hsa-miR-137-3p, hsa-miR-140-3p, hsa-miR-148a-3p, hsa-miR-148b-3p, hsa-miR-152-3p, hsa-miR-153-5p, hsa-miR-15a-5p, hsa-miR-15b-5p, hsa-miR-16-5p, hsa-miR-181a-5p, hsa-miR-181b-5p, hsa-miR-181c-5p, hsa-miR-181d-5p, hsa-miR-18a-3p,
hsa-miR-1908-5p, hsa-miR-192-5p, hsa-miR-193b-3p, hsa-miR-195-5p, hsa-miR-204-3p, hsa-miR-204-5p, hsa-miR-211-5p, hsa-miR-215-5p, hsa-miR-24-3p, hsa-miR-25-3p, hsa-miR-2681-5p, hsa-miR-26b-5p, hsa-miR-30a-5p, hsa-miR-30c-2-3p, hsa-miR-3118, hsa-miR-3136-5p, hsa-miR-3153, hsa-miR-32-5p, hsa-miR-345-5p, hsa-miR-3612, hsa-miR-3613-3p, hsa-miR-363-3p, hsa-miR-3662, hsa-miR-367-3p, hsa-miR-3689d,
hsa-miR-3938, hsa-miR-424-5p, hsa-miR-4262, hsa-miR-4264, hsa-miR-4287, hsa-miR-4292, hsa-miR-4437, hsa-miR-4439, hsa-miR-449b-3p, hsa-miR-4504, hsa-miR-4513, hsa-miR-451b, hsa-miR-4530, hsa-miR-4646-5p, hsa-miR-4668-5p, hsa-miR-4685-3p, hsa-miR-4691-3p, hsa-miR-4697-3p, hsa-miR-4698, hsa-miR-4704-3p, hsa-miR-4743-5p, hsa-miR-4755-5p, hsa-miR-4768-5p, hsa-miR-4769-3p, hsa-miR-4789-3p,
hsa-miR-4795-3p, hsa-miR-497-5p, hsa-miR-5006-3p, hsa-miR-518a-5p, hsa-miR-5196-3p, hsa-miR-527, hsa-miR-542-3p, hsa-miR-548aw, hsa-miR-551a, hsa-miR-551b-3p, hsa-miR-5571-5p, hsa-miR-5580-3p, hsa-miR-570-3p, hsa-miR-6089, hsa-miR-6134, hsa-miR-623, hsa-miR-650, hsa-miR-663a, hsa-miR-664a-3p, hsa-miR-6733-5p, hsa-miR-6739-5p, hsa-miR-6749-3p, hsa-miR-6779-3p, hsa-miR-6787-5p, hsa-miR-6791-5p,
hsa-miR-6799-5p, hsa-miR-6807-5p, hsa-miR-6817-3p, hsa-miR-6825-5p, hsa-miR-6832-3p, hsa-miR-6833-3p, hsa-miR-6838-5p, hsa-miR-6851-5p, hsa-miR-6855-3p, hsa-miR-6857-3p, hsa-miR-6873-3p, hsa-miR-6877-5p, hsa-miR-6882-5p, hsa-miR-7110-3p, hsa-miR-7114-3p, hsa-miR-7154-5p, hsa-miR-744-5p, hsa-miR-8060, hsa-miR-8063, hsa-miR-8064, hsa-miR-8485, hsa-miR-877-5p, hsa-miR-92a-3p, hsa-miR-92b-3p
